EPHA4 (EPH receptor A4)
Homo sapiens, KEA3, STRING library

Content: functional partners from STRING

Associated proteins (1608):
A1BG-AS1, AAK1, ABI1, ABI2, ABI3, ABL1, ABL2, ABLIM2, ACAN, ACP1, ACTB, ACTG1, ACTL6A, ACTL6B, ADAM10, ADAM17, ADAM19, ADAMTS18, ADCY8, ADGRA3, ADGRG1, ADGRL1, ADGRL2, AGRN, AIF1,
AJUBA, AKT1, ALB, ALDH1A2, ALG1, ALG11, ALG1L1P, ALG1L2, ALG2, ALS2, ALX3, AMH, AMHR2, ANAPC2, ANK1, ANK2, ANK3, ANKAR, ANKDD1A, ANKDD1B, ANKEF1, ANKHD1, ANKLE1, ANKRD17, ANKRD44,
ANKRD46, ANKRD53, ANKRD60, ANKRD61, ANKRD65, ANKS1A, ANKS1B, AP2S1, AP3B1, AP3B2, APC, APC2, APLP2, APP, APPL1, AQP4, ARF1, ARF3, ARF4, ARF5, ARF6, ARHGAP15, ARHGAP20, ARHGAP35, ARHGEF15,
ARHGEF16, ARHGEF19, ARHGEF26, ARHGEF28, ARHGEF5, ARL1, ARL10, ARL11, ARL13B, ARL14, ARL15, ARL16, ARL17A, ARL17B, ARL3, ARL4A, ARL4C, ARL4D, ARL5A, ARL5B, ARL5C, ARL6, ARL8A, ARL8B, ARL9,
ARMH4, ARPC1A, ARVCF, ASB7, ASCL1, ASH1L, ASTN1, ATAD2B, ATCAY, ATF6, ATF6B, ATN1, ATOH1, ATOH7, ATP13A2, ATP13A3, ATP13A4, ATP13A5, ATP2B1, ATP2B2, ATP2B3, ATP2B4, ATXN2, ATXN2L, AXIN1,
AXIN2, AXL, AZI2, BACE1, BARHL2, BAZ1A, BAZ1B, BAZ2B, BCAN, BCAR1, BCL11B, BCR, BDNF, BGN, BHLHE22, BIRC6, BLK, BMP10, BMP15, BMP2, BMP3, BMP4, BMP5, BMP6, BMP7,
BMP8A, BMP8B, BPTF, BRD7, BRD9, BRF1, BRK1, BRSK2, BSN, BUB1B-PAK6, C3orf70, C8B, C9orf72, CABP1, CACNA1A, CACNB4, CACNG1, CADM1, CADM2, CALB1, CALB2, CALM1, CALM3, CAMK1, CAMK1D,
CAMK2A, CAMK2B, CAMK2D, CAMK2G, CAMK4, CAP2, CASK, CASKIN1, CASKIN2, CASP3, CBL, CBLB, CBLC, CBLN1, CD4, CD44, CDC20, CDC34, CDC42, CDH1, CDH10, CDH11, CDH17, CDH2, CDH20,
CDH5, CDH6, CDH7, CDH8, CDH9, CDK1, CDK12, CDK13, CDK18, CDK19, CDK5, CDK5R1, CDK5R2, CDK8, CDKN2A, CDX4, CELSR3, CENPE, CERS1, CETN3, CFAP53, CFL1, CFL2, CHEK1, CHKA,
CHKB, CHL1, CHN1, CHN2, CLDN4, CLEC11A, CLIP4, CLSTN1, CLSTN2, CLSTN3, CNIH2, CNKSR1, CNKSR2, CNTF, CNTN1, CNTN2, CNTN3, CNTN4, CNTN5, CNTN6, CNTNAP2, CNTNAP5, COL14A1, COL1A1, COL4A4,
CPLANE2, CPN2, CPNE8, CRB1, CRB2, CREB1, CREBBP, CRK, CRKL, CSF1, CSF1R, CSNK1G1, CSNK1G2, CSNK1G3, CSNK2B, CSPG4, CTCF, CTNNA1, CTNNA2, CTNNB1, CTNND1, CTNND2, CTTN, CTTNBP2, CUL2,
CXCL12, CXCR3, CXCR4, CYFIP2, CYP1A2, CYTIP, CYTL1, DAAM1, DAAM2, DAB1, DAB2, DBX1, DBX2, DCC, DCLK1, DCLK2, DCN, DCX, DDR1, DERL1, DERL2, DERL3, DGKB, DGKG, DGKI,
DHH, DICER1, DIP2A, DIP2B, DIP2C, DIRAS1, DIRAS2, DIRAS3, DKK3, DLG1, DLG2, DLG3, DLG4, DLG5, DLGAP1, DLL1, DLL3, DLL4, DLX1, DLX2, DLX5, DMC1, DMRT3, DNAJC27, DNAJC6,
DNAL4, DNM3, DOCK1, DOCK3, DOCK4, DOCK9, DOK1, DOK2, DOK3, DOK4, DOK5, DOK6, DOK7, DPY30, DPYSL2, DPYSL3, DSCAM, DSCAML1, DSG2, DSTN, DUSP26, DUSP29, DUSP4, DUSP6, DUSP9,
DVL1, DVL2, DVL3, DYRK1A, EFNA1, EFNA2, EFNA3, EFNA4, EFNA5, EFNB1, EFNB2, EFNB3, EGF, EGFLAM, EGFR, EGR1, EGR2, EGR4, EHF, EIF4ENIF1, EIF4G1, EIF4G2, EIF4G3, ELAVL3, ELF2,
ELK1, EMX1, EMX2, EN1, EN2, ENAH, EP300, EPCAM, EPHA1, EPHA10, EPHA2, EPHA3, EPHA5, EPHA6, EPHA7, EPHA8, EPHB1, EPHB2, EPHB3, EPHB4, EPHB6, EPO, EPS15, EPS15L1, EPS8L3,
ERAS, ERBB2, ERBB3, ERBB4, ERC2, ERLEC1, ESPNL, ESR1, ESRRA, ESRRB, ESRRG, ETNK1, ETNK2, ETV1, ETV4, EVL, EVX1, EWSR1, EYA1, EYA2, EYS, EZH2, FABP1, FABP7, FAM174C,
FARSB, FAT1, FAT3, FBXL16, FEZF1, FEZF2, FGF1, FGF10, FGF13, FGF17, FGF2, FGF22, FGF3, FGF8, FGFR1, FGFR2, FGFR3, FGFR4, FGGY, FGR, FHDC1, FIGN, FKBP10, FKBP11, FKBP14,
FKBP15, FKBP1A, FKBP1B, FKBP1C, FKBP2, FKBP3, FKBP4, FKBP5, FKBP6, FKBP7, FKBP8, FKBP9, FLRT2, FLRT3, FLT1, FLT3, FLT4, FMN1, FMN2, FMNL1, FMOD, FMR1, FN1, FOS, FOXC1,
FOXC2, FOXD1, FOXD3, FOXG1, FOXM1, FOXP1, FOXP2, FRAT1, FRAT2, FRK, FRMPD2, FRS2, FRS3, FRZB, FST, FUS, FUT2, FYN, FZD1, FZD3, FZD6, FZD9, FZR1, GAD1, GAD2,
GAK, GAP43, GAPDH, GAS7, GATA2, GATA3, GBX2, GCN1, GDF1, GDF10, GDF11, GDF15, GDF2, GDF3, GDF5, GDF6, GDF7, GDF9, GDNF, GEM, GFAP, GFRA1, GFRA2, GIGYF1, GIGYF2,
GIT1, GJA1, GLI1, GLI2, GLI3, GLRB, GNA12, GNA13, GNAT2, GNAZ, GOPC, GPC3, GPC4, GPC5, GPC6, GPHN, GPN2, GPR137C, GPR149, GPR162, GPR37, GRAP, GRAP2, GRAPL, GRB2,
GRIA1, GRIA2, GRIA3, GRIA4, GRID1, GRID2, GRID2IP, GRIK1, GRIK2, GRIK3, GRIK4, GRIK5, GRIN1, GRIN2A, GRIN2B, GRIP1, GRIP2, GRM1, GRM3, GRM5, GRM7, GRM8, GYS1, GYS2, H2AZ1,
H2AZ2, H3-7, HACE1, HCK, HDAC1, HDAC10, HDAC2, HECTD1, HELZ2, HES5, HES6, HES7, HEY1, HGF, HGS, HIC1, HIPK4, HMGB1, HMGB2, HNF4A, HNF4G, HNRNPK, HOXA13, HOXA2, HOXA3,
HOXB1, HOXB2, HOXB3, HOXC6, HOXC8, HOXC9, HPCA, HPCAL4, HRAS, HSP90AA1, HSP90AB1, HSP90B1, HSPBP1, HSPG2, HUNK, HUWE1, ICAM5, ID4, IGDCC3, IGF1, IGF2, IGFBP7, IGHV3-11, IGHV3-15, IGHV3-43D,
IGHV4-38-2, IGLL5, IGSF9B, IHH, IKBKG, IL13, IL16, IL34, IL6, ILK, ILKAP, IMMP2L, INCA1, INF2, INHA, INHBA, INHBB, INHBC, INHBE, INPP5B, INPP5D, INPP5E, INPP5J, INPP5K, INPPL1,
INS, INS-IGF2, IPMK, IQSEC3, IRS1, IRS2, IRS4, IRX3, ISL1, ISL2, ISLR2, ITGA8, ITGB6, ITGB8, ITPKB, ITPKC, ITSN1, ITSN2, JAG1, JAG2, JAK2, KALRN, KAT2A, KAT2B, KAT5,
KCNIP1, KCNIP4, KCNJ9, KDM6A, KDM6B, KDR, KIAA1614, KIDINS220, KIF11, KIF16B, KIF18A, KIF18B, KIF1A, KIF1B, KIF1C, KIF26A, KIF26B, KIF3A, KIF3C, KIF5A, KIF5B, KIF5C, KIFAP3, KIT, KLF7,
KLHL20, KRAS, L1CAM, LBX1, LCK, LDB1, LDB2, LEF1, LEFTY1, LEFTY2, LFNG, LGR5, LHFPL7, LHX1, LHX2, LHX3, LHX6, LIMK1, LINGO1, LMTK3, LMX1A, LMX1B, LNX1, LNX2, LONRF2,
LPP, LRBA, LRCH2, LRCH4, LRFN2, LRFN3, LRFN4, LRFN5, LRGUK, LRIG1, LRIG3, LRIT1, LRIT3, LRP8, LRPAP1, LRRC17, LRRC19, LRRC3B, LRRC4, LRRC4B, LRRC4C, LRRC55, LRRC7, LRRN1, LRRTM1,
LRRTM2, LRRTM3, LRRTM4, LSAMP, LSM5, LYN, MAFB, MAG, MAGI2, MAGI3, MANEA, MANEAL, MAP1B, MAP2, MAP2K1, MAP2K2, MAP2K4, MAP2K5, MAP3K15, MAP3K5, MAP3K6, MAP7D1, MAPK1, MAPK10, MAPK11,
MAPK12, MAPK13, MAPK14, MAPK15, MAPK3, MAPK4, MAPK6, MAPK7, MAPRE2, MAPRE3, MAPT, MARCHF7, MCF2, MDFIC, MED12, MED12L, MEF2C, MEIS2, MELK, MESP1, MESP2, MET, MIB1, MIB2, MICAL2,
MKLN1, MKX, MMP9, MOSPD1, MOSPD3, MPDZ, MPP2, MRAP, MRAS, MRPL16, MST1R, MSTN, MSX1, MSX2, MTA1, MTA2, MTA3, MTOR, MUSK, MYC, MYCN, MYF5, MYF6, MYH10, MYH9,
MYO1D, MYOD1, MYOG, MYSM1, NAP1L2, NAP1L3, NAPB, NAPG, NBEA, NCAM1, NCAN, NCK1, NCK2, NCKAP1, NCKAP1L, NCSTN, NDP, NEDD4, NEDD4L, NEFH, NEFM, NELL1, NEO1, NES, NEUROD1,
NEUROG1, NEUROG2, NF1, NFASC, NFATC4, NFKBIZ, NGEF, NGF, NGFR, NHERF1, NHERF2, NHERF4, NIM1K, NIPA1, NKX2-1, NKX2-2, NLGN1, NLGN2, NLGN3, NLGN4X, NME8, NODAL, NOG, NOTCH1, NOTCH2,
NOTCH2NLA, NOTCH3, NOVA2, NPAS1, NPAS3, NPTX1, NPY, NR2E1, NR2F1, NR2F2, NR4A1, NR4A2, NR4A3, NRARP, NRAS, NRCAM, NRG1, NRP1, NRP2, NRXN1, NRXN2, NRXN3, NTF3, NTF4, NTN1,
NTNG1, NTNG2, NTRK1, NTRK2, NTRK3, NUMB, NUMBL, NXPH1, OCRL, OGT, OLIG2, OMG, OPCML, OR52H1, ORC2, OS9, OTX2, OVOL3, PAF1, PAFAH1B1, PAG1, PAIP1, PAK1, PAK2, PAK3,
PAK4, PAK5, PALS2, PARD3, PARD3B, PARD6A, PARD6B, PARD6G, PARP1, PARP2, PASK, PATJ, PAX1, PAX2, PAX3, PAX6, PAX7, PAX9, PBRM1, PCDH10, PCDH11X, PCDH19, PCDH8, PCDHA10, PCDHA6,
PDGFRA, PDGFRB, PDLIM1, PDP1, PDP2, PDPK1, PDZD11, PDZD2, PDZD4, PDZD7, PDZK1, PDZRN3, PDZRN4, PECAM1, PERP, PFN2, PHC2, PHLPP1, PHLPP2, PICALM, PICK1, PIDD1, PIGA, PIK3CA, PIK3CG,
PIK3R2, PIM1, PIM2, PIM3, PITPNM1, PITPNM2, PITPNM3, PITRM1, PITX2, PKHD1L1, PKLR, PKM, PKMYT1, PKP2, PKP3, PKP4, PLAC8, PLCB1, PLCB2, PLCB3, PLCB4, PLCD1, PLCD3, PLCD4, PLCE1,
PLCG1, PLCG2, PLCH1, PLCH2, PLCL1, PLCL2, PLCZ1, PLEC, PLEK, PLS3, PLXNA1, PLXNA2, PLXNA3, PLXNA4, PLXNB1, PLXNB2, PLXNB3, PLXNC1, PLXND1, POU3F1, POU3F4, POU5F1, PP2D1, PPEF1, PPEF2,
PPFIA1, PPM1A, PPM1B, PPM1D, PPM1E, PPM1F, PPM1G, PPM1K, PPM1L, PPM1N, PPP1CA, PPP1CB, PPP1CC, PPP2CA, PPP2CB, PPP2R2C, PPP2R5A, PPP2R5B, PPP2R5C, PPP2R5D, PPP2R5E, PPP3CA, PPP3CB, PPP3CC, PPP4C,
PPP5C, PPP5D1P, PPP6C, PPTC7, PRDM10, PRDM8, PREX1, PREX2, PRICKLE4, PRKAA1, PRKAA2, PRKACB, PRKCD, PRKCE, PRKCH, PRNP, PROX1, PRR21, PRRT3, PRUNE2, PSD, PSD2, PSD3, PSEN1, PTCH1,
PTEN, PTK2, PTK2B, PTK7, PTN, PTPN1, PTPN11, PTPN12, PTPN13, PTPN14, PTPN18, PTPN2, PTPN20, PTPN21, PTPN22, PTPN23, PTPN3, PTPN4, PTPN5, PTPN6, PTPN7, PTPN9, PTPRA, PTPRB, PTPRC,
PTPRD, PTPRE, PTPRF, PTPRG, PTPRH, PTPRJ, PTPRK, PTPRM, PTPRN, PTPRN2, PTPRO, PTPRQ, PTPRR, PTPRS, PTPRT, PTPRU, PTPRZ1, PTS, PVALB, PXN, RAB11A, RAB11B, RAB12, RAB14, RAB25,
RAB2A, RAB2B, RAB39A, RAB39B, RAB42, RAB4A, RAB4B, RAB5A, RAB6B, RAB7A, RAB9B, RABGEF1, RABL2A, RABL2B, RAC1, RAC2, RAC3, RAD21, RAD21L1, RAD51, RAD51B, RAD51C, RAD51D, RALA, RALB,
RALGPS2, RAN, RAP1A, RAP1B, RAP1GAP, RAP2A, RAP2B, RAP2C, RAPGEF1, RAPGEF5, RASA1, RASD1, RASD2, RASGRF2, RASL10A, RASL10B, RASL11A, RASL11B, RASL12, RBFOX3, RBM15, RBM15B, RBPJ, RCVRN, REC8,
RELN, REM1, REM2, RERE, RERG, RERGL, RESP18, RET, RFC4, RGMA, RGS1, RGS10, RGS11, RGS12, RGS13, RGS14, RGS16, RGS17, RGS18, RGS19, RGS2, RGS20, RGS21, RGS3, RGS4,
RGS5, RGS6, RGS7, RGS8, RGS9, RHBDL1, RHBDL2, RHBDL3, RHEB, RHEBL1, RHOA, RHOB, RHOBTB1, RHOBTB2, RHOBTB3, RHOC, RHOD, RHOF, RHOG, RHOH, RHOJ, RHOQ, RHOT1, RHOT2, RHOU,
RHOV, RIN1, RIN2, RIN3, RINL, RIPK3, RIPPLY2, RIT1, RIT2, RNASEL, RND1, RND2, RND3, RNF167, ROBO1, ROBO2, ROBO3, ROBO4, ROCK2, RORA, RPL10, RPL10L, RPS27A, RPS3, RPS6KB1,
RRAD, RRAS, RRAS2, RSPH14, RSU1, RTKN, RTL3, RTN1, RTN4, RTN4R, RTN4RL1, RTN4RL2, RUNX2, RXFP2, RYK, SAMD11, SAMD4A, SAMD5, SAMD7, SAMSN1, SASH1, SASH3, SATB2, SCX, SDC2,
SDK2, SEMA3A, SEMA3B, SEMA3C, SEMA3D, SEMA3E, SEMA3F, SEMA3G, SEMA4A, SEMA4B, SEMA4C, SEMA4D, SEMA4F, SEMA4G, SEMA5A, SEMA5B, SEMA6A, SEMA6B, SEMA6C, SEMA6D, SEMA7A, SEPTIN6, SEPTIN7, SETBP1, SFN,
SFRP1, SGK3, SGPP2, SH2D1A, SH2D1B, SH3GL2, SHANK1, SHANK2, SHC1, SHC2, SHC3, SHC4, SHH, SIAE, SIL1, SIM1, SIPA1L1, SIPA1L3, SIX1, SIX2, SIX3, SIX6, SKAP2, SKP1, SLC11A1,
SLC11A2, SLC12A5, SLC17A6, SLC17A7, SLC1A2, SLC1A3, SLC2A9, SLC32A1, SLC35B1, SLC4A3, SLF1, SLIT1, SLIT2, SLIT3, SMAD2, SMAD3, SMARCD1, SMARCD2, SMARCD3, SMARCE1, SMN1, SMN2, SNAI1, SNAI2, SNAP25,
SNAP91, SNCAIP, SOCS4, SOCS7, SOD1, SORBS1, SORCS1, SORCS3, SOS1, SOS2, SOX10, SOX2, SOX9, SP8, SPARCL1, SPDEF, SPEN, SPON1, SPRED1, SPRED2, SPRED3, SRC, SRF, SRGAP1, SRGAP2,
SRGAP3, SRR, STAM, STAM2, STAT1, STAT2, STAT3, STAT4, STAT5A, STAT5B, STAT6, STK11, STK31, STK32A, STK40, STMN2, STMN3, STXBP6, STYK1, STYXL2, SYN1, SYNE1, SYNGAP1, SYNJ1, SYNJ2,
SYNJ2BP, SYNPO2, SYNPR, SYP, SYPL1, SYT1, SYT13, TAB1, TADA2B, TAF3, TAF7, TAF7L, TAMALIN, TARDBP, TAX1BP3, TBC1D22A, TBKBP1, TBR1, TBX20, TBX6, TCF15, TCF7L2, TDG, TEK, TESC,
TFAP2C, TFRC, TGFB1, TGFB2, TGFB3, THBS4, THY1, TIAM1, TIAM2, TIE1, TJP1, TLR1, TLR10, TLR2, TLR4, TLR6, TLR7, TMEM132E, TMEM150C, TMEM171, TMEM212, TMEM221, TMEM47, TMEM87A, TNFRSF19,
TNK2, TNKS, TNKS2, TNMD, TNNI2, TNRC6C, TNS1, TNS2, TNS3, TNS4, TOMM7, TP53, TP53RK, TPTE, TPTE2, TRAF7, TRAP1, TRIB1, TRIB2, TRIB3, TRIL, TRIM23, TRIP12, TRIP6, TRNAU1AP,
TRNP1, TRRAP, TSC1, TSC2, TSHZ3, TSSK1B, TSSK2, TSSK3, TSSK4, TSSK6, TTC13, TTK, TUBA1A, TUBA1B, TUBA1C, TUBA3C, TUBA3D, TUBA3E, TUBB, TUBB2B, TWIST1, TYRO3, UAP1, UAP1L1, UBE2A,
UBE2B, UBE2C, UBE2D1, UBE2D2, UBE2D3, UBE2D4, UBE2E1, UBE2E2, UBE2E3, UBE2G1, UBE2I, UBE2J1, UBE2K, UBE2L3, UBE2L6, UBE2N, UBE2O, UBE2R2, UBE2S, UBE2T, UBE2U, UBE2W, UBE2Z, UBE3A, UBQLNL,
UBR5, UGP2, UMPS, UNC13A, UNC13B, UNC13C, UNC5A, UNC5B, UNC5C, UNC5D, UNCX, USH1C, USP32, VAMP1, VAPA, VAPB, VASP, VAV1, VAV2, VAV3, VCL, VEGFA, VEGFC, VLDLR, VPREB1,
VPS35, VPS41, VSNL1, VSX2, VWA1, WAS, WASF1, WASL, WDR64, WFDC1, WHRN, WNT1, WNT11, WNT2, WNT2B, WNT3, WNT3A, WNT4, WNT5A, WNT5B, WNT6, WNT7A, WNT7B, WNT9A, WNT9B,
WT1, XIAP, XRCC3, YES1, YWHAB, YWHAE, YWHAG, YWHAH, YWHAQ, YWHAZ, ZBTB18, ZBTB4, ZCCHC10, ZFHX3, ZFHX4, ZFYVE1, ZFYVE19, ZIC1, ZIC2, ZIC4, ZNF140, ZNF232, ZNF362, ZNF454, ZNF521,
ZNF529, ZNF550, ZNF622, ZNF768, ZNF790, ZNF8, ZNF805, ZSCAN22
